FANK1 (Homo sapiens): relations recorded in curated interaction databases

FANK1 interacts with A4GNT (IntAct/BioGRID) [PMID 26186194, 28514442, 33961781]; ATG4B (IntAct/BioGRID) [PMID 26186194, 28514442, 33961781]; COPS5 (BioGRID) [PMID 20978819]; FGFR3 (IntAct) [PMID 32814053]; HSPB1 (IntAct) [PMID 32814053]; HTT (IntAct) [PMID 32814053]; KIF1B (IntAct) [PMID 32814053]; LZTR1 (IntAct/BioGRID) [PMID 20211142]; MAGEA4 (BioGRID) [PMID 33961781]; NEFL (IntAct) [PMID 32814053]; RYBP (BioGRID) [PMID 27060496]; TRIM55 (IntAct/BioGRID) [PMID 31391242]; TRIM63 (IntAct/BioGRID) [PMID 31391242]; UBXN2B (IntAct/BioGRID) [PMID 26186194, 28514442, 33961781]; VCAM1 (IntAct/BioGRID) [PMID 28514442]; WFS1 (IntAct) [PMID 32814053].